# transcription antitermination

Organism: Escherichia coli K-12
Source: Gene Ontology annotations
Aspect: biological process
Evidence codes: EXP inferred from experiment; IBA biological aspect of ancestor; IDA direct assay; IEA electronic annotation; IMP mutant phenotype

A positive regulation of gene expression mechanism that allows RNA polymerase to continue transcription beyond a termination site, thus allowing expression of downstream genes under specific conditions.

Genes annotated directly (18):
- cspA (cold shock protein CspA): involved in, IEA
- cspC (transcription antiterminator and regulator of mRNA stability CspC): involved in, IEA
- cspE (transcription antiterminator and regulator of RNA stability CspE): acts upstream of or within, IDA PMID:10884409; IMP PMID:11756430
- nusA (transcription termination/antitermination protein NusA): acts upstream of or within, IMP PMID:16631197 | involved in, IDA PMID:28452979; IEA; IBA
- nusB (transcription antitermination protein NusB): involved in, IDA PMID:28452979
- nusG (transcription termination/antitermination factor NusG): acts upstream of or within, IDA PMID:1831176 | involved in, IDA PMID:28452979; IBA; IEA
- pepA (aminopeptidase A/I): involved in, IEA
- rfaH (transcription antiterminator RfaH): involved in, IMP PMID:1655711; IDA PMID:8951819; IBA; IEA
- rof (modulator of Rho-dependent transcription termination): acts upstream of or within, IMP PMID:9723924
- rpoA (RNA polymerase subunit alpha): involved in, IDA PMID:28452979
- rpoB (RNA polymerase subunit beta): involved in, IDA PMID:28452979
- rpoC (RNA polymerase subunit beta'): involved in, IDA PMID:28452979
- rpoZ (RNA polymerase subunit omega): involved in, IDA PMID:28452979
- rpsD (30S ribosomal subunit protein S4): acts upstream of or within, IDA PMID:11447122
- rpsJ (30S ribosomal subunit protein S10): acts upstream of or within, IDA PMID:19111659 | involved in, IDA PMID:28452979
- suhB (Nus factor SuhB): acts upstream of or within, IMP PMID:26980831
- ybeY (endoribonuclease YbeY): acts upstream of or within, IMP PMID:23638028
- yqgF (ribonuclease H-like domain-containing nuclease): acts upstream of or within, EXP PMID:22353788

Complexes and other annotated entities (1):
- lambdaN-dependent processive transcription antitermination complex: involved in, IDA PMID:28452979

Identifier: GO:0031564
Synonyms: transcriptional readthrough
Parent terms: is a positive regulation of gene expression; is a negative regulation of termination of DNA-templated transcription
